mitochondrial complex IV deficiency nuclear type 18
Mus musculus, Alliance of Genome Resources disease annotations

A COX deficiency, benign infantile mitochondrial myopathy that has material basis in homozygous or compound heterozygous mutation in the COX6A2 gene on chromosome 16p11.2.

Identifier: DOID:0070503
Synonyms: COX6A2-related condition; MC4DN18
Parent terms: is a autosomal recessive disease; is a COX deficiency, benign infantile mitochondrial myopathy
Evidence codes: IEA electronic annotation

Associated genes (1):
- Cox6a2 (cytochrome c oxidase subunit 6A2): implicated via orthology, IEA based on COX6A2 (Hsa)
